# metachondromatosis

Organism: Homo sapiens
Source: GenCC gene-disease validity submissions

Genes (1):
- PTPN11 (protein tyrosine phosphatase non-receptor type 11): strong (autosomal dominant, Ambry Genetics); strong (autosomal dominant, Labcorp Genetics (formerly Invitae)) PMID:20577567 PMID:21533187; supportive (autosomal dominant, Orphanet) PMID:21533187; strong (autosomal dominant, PanelApp Australia) PMID:11704759 PMID:21533187

Identifier: MONDO:0007979
